Regulator (lncRNA or gene): NHEG1 (neuroblastoma highly expressed DDX5 stabilizing lncRNA 1)
Species: Homo sapiens
Database: LncTarD

Positively regulated targets (2):
- DDX5 (DEAD-box helicase 5): Neuroblastoma, protien stability, cancer progression(+); PMID 31982037
- HMGB1 (high mobility group box 1): Neuroblastoma, ceRNA(miR-665), cell proliferation(+);cell migration(+);cell invasion(+); PMID 34889712
